GO term: determination of left/right symmetry
Species: Xenopus laevis
Database: Gene Ontology annotations
Description: The establishment of an organism's body plan or part of an organism with respect to the left and right halves. The pattern can either be symmetric, such that the halves are mirror images, or asymmetric where the pattern deviates from this symmetry.
Identifier: GO:0007368
Synonyms: determination of left/right asymmetry
Parent terms: is a determination of bilateral symmetry; part of left/right pattern formation
Child terms with annotated genes: detection of nodal flow (1); determination of left/right asymmetry in lateral mesoderm (2); epithelial cilium movement involved in determination of left/right asymmetry (1); determination of heart left/right asymmetry (4); establishment of left/right asymmetry (5)
Aspect: biological process
Evidence codes: IDA direct assay; IEA electronic annotation; IMP mutant phenotype; ISS sequence or structural similarity

Genes annotated directly (11):
- nodal1.L (nodal homolog 1 L homeolog): acts upstream of or within, IMP PMID:16281170; IMP (part of paraxial mesoderm development) PMID:17239842; IDA PMID:9310324
- tbxt.S (T-box transcription factor T S homeolog): acts upstream of or within, IMP PMID:11869292
- dand5.S (DAN domain family member 5, BMP antagonist S homeolog): acts upstream of or within, IMP PMID:17239842; IMP PMID:20381352; ISS
- cfap53.L (cilia and flagella associated protein 53 L homeolog): acts upstream of or within, ISS
- mmp21.L (matrix metallopeptidase 21 L homeolog): acts upstream of or within, ISS; IEA
- nodal2.L (nodal homolog 2 L homeolog): acts upstream of or within, IMP PMID:9310324
- gdf3.S (growth differentiation factor 3 S homeolog): acts upstream of or within, IMP PMID:11256621
- bicc1.L (BicC family RNA binding protein 1 L homeolog): acts upstream of or within, ISS
- daw1.S (dynein assembly factor with WDR repeat domains 1 S homeolog): acts upstream of or within, IEA
- bicc1.S (BicC family RNA binding protein 1 S homeolog): acts upstream of or within, ISS
- dnai1.L (dynein, axonemal, intermediate chain 1 L homeolog): acts upstream of or within, IEA

Further genes annotated to more specific terms (6):
- foxn4.S (forkhead box N4 S homeolog)
- setdb2.S (SET domain bifurcated 2 S homeolog)
- dnaaf11.L (dynein axonemal assembly factor 11 L homeolog)
- dand5.L (DAN domain family member 5, BMP antagonist L homeolog)
- dicer1.L (dicer 1, ribonuclease III L homeolog)
- wnt6.S (Wnt family member 6 S homeolog)
